negative regulation of cell-matrix adhesion (GO:0001953)
Homo sapiens, miEAA, GO Annotations indirect mature

microRNAs (475):
hsa-let-7a-5p, hsa-let-7b-5p, hsa-let-7c-5p, hsa-let-7d-5p, hsa-let-7e-5p, hsa-let-7f-5p, hsa-let-7g-5p, hsa-let-7i-5p, hsa-miR-1-3p, hsa-miR-106a-5p, hsa-miR-106b-5p, hsa-miR-10a-5p, hsa-miR-10b-5p, hsa-miR-1183, hsa-miR-1197, hsa-miR-1205, hsa-miR-1207-5p, hsa-miR-122-3p, hsa-miR-122-5p, hsa-miR-1228-5p, hsa-miR-1229-3p, hsa-miR-1229-5p, hsa-miR-1236-3p, hsa-miR-124-3p, hsa-miR-1244,
hsa-miR-1247-3p, hsa-miR-1250-3p, hsa-miR-1252-3p, hsa-miR-1253, hsa-miR-125a-3p, hsa-miR-125a-5p, hsa-miR-125b-5p, hsa-miR-1271-5p, hsa-miR-1277-5p, hsa-miR-1279, hsa-miR-1285-3p, hsa-miR-1288-3p, hsa-miR-129-5p, hsa-miR-1304-3p, hsa-miR-1305, hsa-miR-1307-3p, hsa-miR-130a-3p, hsa-miR-130b-3p, hsa-miR-132-3p, hsa-miR-1321, hsa-miR-137-3p, hsa-miR-140-3p, hsa-miR-141-3p, hsa-miR-142-3p, hsa-miR-143-3p,
hsa-miR-145-5p, hsa-miR-1470, hsa-miR-1471, hsa-miR-153-5p, hsa-miR-155-5p, hsa-miR-15a-5p, hsa-miR-15b-5p, hsa-miR-16-5p, hsa-miR-17-3p, hsa-miR-17-5p, hsa-miR-181a-5p, hsa-miR-182-5p, hsa-miR-1827, hsa-miR-185-3p, hsa-miR-18a-5p, hsa-miR-190a-3p, hsa-miR-1910-3p, hsa-miR-1914-3p, hsa-miR-192-3p, hsa-miR-192-5p, hsa-miR-193b-3p, hsa-miR-195-5p, hsa-miR-196a-5p, hsa-miR-196b-5p, hsa-miR-197-5p,
hsa-miR-198, hsa-miR-199a-3p, hsa-miR-199a-5p, hsa-miR-199b-3p, hsa-miR-199b-5p, hsa-miR-19a-3p, hsa-miR-19b-3p, hsa-miR-200c-3p, hsa-miR-202-3p, hsa-miR-203a-3p, hsa-miR-204-3p, hsa-miR-204-5p, hsa-miR-20a-5p, hsa-miR-20b-5p, hsa-miR-21-5p, hsa-miR-211-3p, hsa-miR-2110, hsa-miR-214-3p, hsa-miR-215-3p, hsa-miR-215-5p, hsa-miR-216b-3p, hsa-miR-219b-3p, hsa-miR-222-5p, hsa-miR-223-5p, hsa-miR-2276-3p,
hsa-miR-2276-5p, hsa-miR-2278, hsa-miR-24-3p, hsa-miR-2467-3p, hsa-miR-25-3p, hsa-miR-25-5p, hsa-miR-26a-5p, hsa-miR-26b-5p, hsa-miR-27a-3p, hsa-miR-27a-5p, hsa-miR-27b-3p, hsa-miR-296-3p, hsa-miR-297, hsa-miR-301a-3p, hsa-miR-301b-3p, hsa-miR-302c-5p, hsa-miR-302f, hsa-miR-3065-5p, hsa-miR-30a-3p, hsa-miR-30a-5p, hsa-miR-30c-1-3p, hsa-miR-30c-2-3p, hsa-miR-30c-5p, hsa-miR-30d-5p, hsa-miR-31-5p,
hsa-miR-3117-5p, hsa-miR-3120-5p, hsa-miR-3121-3p, hsa-miR-3124-3p, hsa-miR-3129-5p, hsa-miR-3132, hsa-miR-3133, hsa-miR-3135b, hsa-miR-3144-5p, hsa-miR-3148, hsa-miR-3149, hsa-miR-3150a-3p, hsa-miR-3152-5p, hsa-miR-3163, hsa-miR-3184-5p, hsa-miR-3187-5p, hsa-miR-3191-3p, hsa-miR-3192-5p, hsa-miR-3194-5p, hsa-miR-3199, hsa-miR-32-5p, hsa-miR-3200-5p, hsa-miR-320a-3p, hsa-miR-320c, hsa-miR-326,
hsa-miR-329-3p, hsa-miR-329-5p, hsa-miR-330-5p, hsa-miR-335-3p, hsa-miR-335-5p, hsa-miR-345-3p, hsa-miR-34a-5p, hsa-miR-34b-3p, hsa-miR-3529-3p, hsa-miR-3609, hsa-miR-3612, hsa-miR-3613-3p, hsa-miR-362-3p, hsa-miR-363-3p, hsa-miR-3665, hsa-miR-3666, hsa-miR-367-3p, hsa-miR-3672, hsa-miR-375-3p, hsa-miR-377-5p, hsa-miR-378g, hsa-miR-379-3p, hsa-miR-380-3p, hsa-miR-382-5p, hsa-miR-3908,
hsa-miR-3917, hsa-miR-3922-5p, hsa-miR-3941, hsa-miR-3943, hsa-miR-410-3p, hsa-miR-411-3p, hsa-miR-423-5p, hsa-miR-424-5p, hsa-miR-4251, hsa-miR-4257, hsa-miR-4270, hsa-miR-4274, hsa-miR-4276, hsa-miR-4280, hsa-miR-4281, hsa-miR-4282, hsa-miR-4284, hsa-miR-4287, hsa-miR-4294, hsa-miR-4295, hsa-miR-4300, hsa-miR-4302, hsa-miR-4312, hsa-miR-4313, hsa-miR-4314,
hsa-miR-4319, hsa-miR-4323, hsa-miR-4329, hsa-miR-4418, hsa-miR-4434, hsa-miR-4441, hsa-miR-4449, hsa-miR-4450, hsa-miR-4451, hsa-miR-4453, hsa-miR-4458, hsa-miR-4464, hsa-miR-4469, hsa-miR-4480, hsa-miR-4486, hsa-miR-4487, hsa-miR-4488, hsa-miR-4492, hsa-miR-4495, hsa-miR-4497, hsa-miR-4498, hsa-miR-4500, hsa-miR-4505, hsa-miR-450a-2-3p, hsa-miR-4512,
hsa-miR-4515, hsa-miR-4516, hsa-miR-4519, hsa-miR-4524a-5p, hsa-miR-4524b-5p, hsa-miR-4528, hsa-miR-4537, hsa-miR-4538, hsa-miR-454-3p, hsa-miR-455-3p, hsa-miR-4635, hsa-miR-4637, hsa-miR-4638-5p, hsa-miR-4641, hsa-miR-4646-5p, hsa-miR-4649-5p, hsa-miR-4651, hsa-miR-4652-5p, hsa-miR-4655-5p, hsa-miR-466, hsa-miR-4661-5p, hsa-miR-4667-3p, hsa-miR-4668-5p, hsa-miR-4672, hsa-miR-4685-3p,
hsa-miR-4687-5p, hsa-miR-4690-5p, hsa-miR-4696, hsa-miR-4698, hsa-miR-4700-3p, hsa-miR-4710, hsa-miR-4722-5p, hsa-miR-4724-5p, hsa-miR-4731-3p, hsa-miR-4732-3p, hsa-miR-4736, hsa-miR-4739, hsa-miR-4743-5p, hsa-miR-4746-5p, hsa-miR-4748, hsa-miR-4753-3p, hsa-miR-4754, hsa-miR-4756-5p, hsa-miR-4760-3p, hsa-miR-4763-3p, hsa-miR-4768-3p, hsa-miR-4768-5p, hsa-miR-4778-3p, hsa-miR-4783-3p, hsa-miR-4789-3p,
hsa-miR-4789-5p, hsa-miR-4793-3p, hsa-miR-4795-5p, hsa-miR-4801, hsa-miR-487b-3p, hsa-miR-488-3p, hsa-miR-491-5p, hsa-miR-492, hsa-miR-494-3p, hsa-miR-497-5p, hsa-miR-498-5p, hsa-miR-5001-5p, hsa-miR-5003-3p, hsa-miR-5003-5p, hsa-miR-5004-5p, hsa-miR-5007-3p, hsa-miR-5007-5p, hsa-miR-5011-5p, hsa-miR-503-5p, hsa-miR-504-3p, hsa-miR-505-3p, hsa-miR-508-5p, hsa-miR-509-3-5p, hsa-miR-509-5p, hsa-miR-510-3p,
hsa-miR-513b-3p, hsa-miR-5189-5p, hsa-miR-5194, hsa-miR-519d-3p, hsa-miR-520e-3p, hsa-miR-524-5p, hsa-miR-526b-3p, hsa-miR-541-5p, hsa-miR-542-3p, hsa-miR-548a-5p, hsa-miR-548aa, hsa-miR-548ab, hsa-miR-548ad-5p, hsa-miR-548ae-5p, hsa-miR-548ak, hsa-miR-548am-5p, hsa-miR-548ap-3p, hsa-miR-548ap-5p, hsa-miR-548aq-5p, hsa-miR-548ar-5p, hsa-miR-548as-3p, hsa-miR-548as-5p, hsa-miR-548at-3p, hsa-miR-548au-5p, hsa-miR-548ay-3p,
hsa-miR-548ay-5p, hsa-miR-548b-5p, hsa-miR-548bb-5p, hsa-miR-548c-3p, hsa-miR-548c-5p, hsa-miR-548d-5p, hsa-miR-548h-5p, hsa-miR-548i, hsa-miR-548j-5p, hsa-miR-548o-5p, hsa-miR-548t-3p, hsa-miR-548v, hsa-miR-548w, hsa-miR-548y, hsa-miR-5580-3p, hsa-miR-5586-3p, hsa-miR-5589-3p, hsa-miR-559, hsa-miR-5591-5p, hsa-miR-567, hsa-miR-5680, hsa-miR-5681a, hsa-miR-5687, hsa-miR-5693, hsa-miR-5694,
hsa-miR-5696, hsa-miR-5703, hsa-miR-574-5p, hsa-miR-5787, hsa-miR-579-3p, hsa-miR-600, hsa-miR-603, hsa-miR-607, hsa-miR-608, hsa-miR-6085, hsa-miR-6086, hsa-miR-612, hsa-miR-615-3p, hsa-miR-6165, hsa-miR-619-5p, hsa-miR-642a-5p, hsa-miR-646, hsa-miR-648, hsa-miR-6499-3p, hsa-miR-650, hsa-miR-6506-5p, hsa-miR-6510-5p, hsa-miR-6511a-3p, hsa-miR-6511a-5p, hsa-miR-6511b-3p,
hsa-miR-6515-3p, hsa-miR-6516-5p, hsa-miR-656-3p, hsa-miR-657, hsa-miR-658, hsa-miR-661, hsa-miR-664a-3p, hsa-miR-664b-3p, hsa-miR-670-5p, hsa-miR-6722-5p, hsa-miR-6726-5p, hsa-miR-6729-5p, hsa-miR-6731-5p, hsa-miR-6733-3p, hsa-miR-6734-5p, hsa-miR-6738-5p, hsa-miR-6741-3p, hsa-miR-675-3p, hsa-miR-6751-5p, hsa-miR-6752-5p, hsa-miR-6753-3p, hsa-miR-6754-5p, hsa-miR-6756-5p, hsa-miR-6761-5p, hsa-miR-6763-5p,
hsa-miR-6766-5p, hsa-miR-6769a-3p, hsa-miR-6769a-5p, hsa-miR-6769b-5p, hsa-miR-6770-5p, hsa-miR-6773-3p, hsa-miR-6777-3p, hsa-miR-6777-5p, hsa-miR-6778-3p, hsa-miR-6779-5p, hsa-miR-6788-5p, hsa-miR-6791-3p, hsa-miR-6800-5p, hsa-miR-6803-5p, hsa-miR-6808-5p, hsa-miR-6809-3p, hsa-miR-6810-5p, hsa-miR-6812-3p, hsa-miR-6813-3p, hsa-miR-6813-5p, hsa-miR-6817-3p, hsa-miR-6825-5p, hsa-miR-6829-3p, hsa-miR-6830-3p, hsa-miR-6833-3p,
hsa-miR-6835-5p, hsa-miR-6836-3p, hsa-miR-6838-5p, hsa-miR-6842-5p, hsa-miR-6845-3p, hsa-miR-6849-3p, hsa-miR-6857-5p, hsa-miR-6860, hsa-miR-6864-3p, hsa-miR-6867-3p, hsa-miR-6867-5p, hsa-miR-6873-3p, hsa-miR-6878-3p, hsa-miR-6878-5p, hsa-miR-6888-3p, hsa-miR-6889-3p, hsa-miR-6889-5p, hsa-miR-6890-3p, hsa-miR-6892-3p, hsa-miR-6893-5p, hsa-miR-7-1-3p, hsa-miR-7-2-3p, hsa-miR-7107-3p, hsa-miR-7108-3p, hsa-miR-7110-3p,
hsa-miR-7110-5p, hsa-miR-7113-3p, hsa-miR-7150, hsa-miR-762, hsa-miR-766-3p, hsa-miR-766-5p, hsa-miR-7703, hsa-miR-8052, hsa-miR-8055, hsa-miR-8063, hsa-miR-8084, hsa-miR-8085, hsa-miR-8485, hsa-miR-877-3p, hsa-miR-920, hsa-miR-92a-1-5p, hsa-miR-92a-2-5p, hsa-miR-92a-3p, hsa-miR-92b-3p, hsa-miR-93-5p, hsa-miR-936, hsa-miR-939-3p, hsa-miR-940, hsa-miR-96-5p, hsa-miR-98-5p
